Curated Gene Ontology annotations of one organism
Evidence codes: ISS sequence or structural similarity

plasma membrane (cellular component, GO:0005886)
- MSP2 (Merozoite surface protein 2): located in, ISS

Organism: Plasmodium falciparum KF1916
